microRNA set: CUCUGAC
Species: Mus musculus
Database: miEAA, miRBase Seed family mature

microRNAs (3):
mmu-miR-6952-3p, mmu-miR-301b-5p, mmu-miR-301a-5p
